Organism: Drosophila melanogaster
Source: FlyEnrichr library GO Biological Process 2018
Set type: genes annotated to a Gene Ontology biological process

Genes (34):
DCTN1-p150, CG3408, Rho1, ds, Csk, Dhc64C, Dg, Vps25, Exo84, Moe, trol, gkt, rib, yrt, Grip, fj, scrib, sdt, Cont, scaf, Shark, ft, Lrch, veli, f-cup,
l(2)gl, fz, dlg1, aPKC, par-6, dsh, baz, Vps4, AMPKalpha

Set: establishment or maintenance of epithelial cell apical/basal polarity (GO:0045197)
